Organism: Danio rerio
Source: Gene Ontology annotations
Aspect: biological process
Evidence codes: IBA biological aspect of ancestor

Genes annotated directly (1):
- bco2a (beta-carotene oxygenase 2a): involved in, IBA

GO term: carotene catabolic process
The chemical reactions and pathways resulting in the breakdown of carotenes, hydrocarbon carotenoids.
Identifier: GO:0016121
Synonyms: carotene breakdown; carotene catabolism; carotene degradation
Parent terms: is a carotene metabolic process; is a terpene catabolic process
